regulation of systemic arterial blood pressure by hormone
Homo sapiens, Harmonizome dataset GO Biological Process Annotations

The process in which hormones modulate the force with which blood passes through the circulatory system. A hormone is one of a group of substances formed in very small amounts in one specialized organ or group of cells and carried (sometimes in the bloodstream) to another organ or group of cells, in the same organism, upon which they have a specific regulatory action. (Gene Ontology, GO_0001990)

Link: http://amigo.geneontology.org/amigo/term/GO:0001990
Set type: biological process
Association: gene-biological process associations from curated gene annotations
Measurement: association by literature curation

Genes (25):
- DRD5 (dopamine receptor D5)
- DRD3 (dopamine receptor D3)
- EDN2 (endothelin 2)
- AVPR1A (arginine vasopressin receptor 1A)
- CYBA (cytochrome b-245 alpha chain)
- HSD11B2 (hydroxysteroid 11-beta dehydrogenase 2)
- EDN3 (endothelin 3)
- AGT (angiotensinogen)
- AGTR1 (angiotensin II receptor type 1)
- NOS3 (nitric oxide synthase 3)
- AVPR2 (arginine vasopressin receptor 2)
- ACE2 (angiotensin converting enzyme 2)
- CORIN (corin, serine peptidase)
- AGTR2 (angiotensin II receptor type 2)
- ECE1 (endothelin converting enzyme 1)
- OXTR (oxytocin receptor)
- SERPINF2 (serpin family F member 2)
- RPS6KA2 (ribosomal protein S6 kinase A2)
- AVPR1B (arginine vasopressin receptor 1B)
- CYP11B2 (cytochrome P450 family 11 subfamily B member 2)
- EDN1 (endothelin 1)
- ENPEP (glutamyl aminopeptidase)
- NOX1 (NADPH oxidase 1)
- ACE (angiotensin I converting enzyme)
- RASL10B (RAS like family 10 member B)
